# diaphragm contraction

Organism: Mus musculus
Source: Gene Ontology annotations
Aspect: biological process
Evidence codes: IEA electronic annotation; IGI genetic interaction; IMP mutant phenotype; ISO sequence orthology

A process in which force is generated within involuntary skeletal muscle tissue, resulting in a change in muscle geometry. This process occurs in the diaphragm. Force generation involves a chemo-mechanical energy conversion step that is carried out by the actin/myosin complex activity, which generates force through ATP hydrolysis. The diaphragm is a striated muscle that is necessary for the process of respiratory gaseous exchange.

Genes annotated directly (5):
- Adrb2 (adrenergic receptor, beta 2): involved in, ISO
- Ddit3 (DNA-damage inducible transcript 3): acts upstream of or within, IGI with Selenon PMID:30391828
- Gaa (glucosidase, alpha, acid): acts upstream of or within, IMP (occurs in diaphragm) PMID:15169761 | involved in, IEA; ISO
- Selenon (selenoprotein N): acts upstream of or within, IGI with Ddit3 PMID:30391828; IMP PMID:30391828
- Tnnc1 (troponin C, cardiac/slow skeletal): involved in, ISO; IEA

Identifier: GO:0002086
Parent terms: is a involuntary skeletal muscle contraction; is a respiratory system process
